GO term: TRAM-dependent toll-like receptor 4 signaling pathway
Species: Mus musculus
Database: Gene Ontology annotations
Description: The series of molecular signals initiated by a ligand binding to a toll-like receptor 4 where the TRAM adaptor mediates transduction of the signal. Toll-like 4 receptors are pattern recognition receptors that bind bacterial lipopolysaccharide (LPS) to initiate an innate immune response.
Identifier: GO:0035669
Synonyms: TRAM-dependent TLR4 signaling pathway; TRAM-dependent toll-like receptor 4 signalling pathway
Parent terms: is a toll-like receptor 4 signaling pathway; is a TRAM-dependent toll-like receptor signaling pathway
Aspect: biological process
Evidence codes: IEA electronic annotation; IMP mutant phenotype; ISO sequence orthology; ISS sequence or structural similarity

Genes annotated directly (3):
- Prkce (protein kinase C, epsilon): involved in, IMP PMID:16757566
- Rab11fip2 (RAB11 family interacting protein 2 (class I)): involved in, IEA; ISO
- Ticam2 (TIR domain containing adaptor molecule 2): involved in, ISS; ISO
